# NONMMUG026007

Organism: Mus musculus
Source: miEAA, NPInter precursor

microRNAs (6):
- mmu-mir-132
- mmu-mir-212
- mmu-mir-23a
- mmu-mir-23b
- mmu-mir-29a
- mmu-mir-421
